# PTF1A (pancreas associated transcription factor 1a)

Organism: Homo sapiens
Source: ChEA3, Enrichr query co-occurrence library
Content: the 300 genes that most often appear with the factor in gene lists submitted for enrichment analysis

Co-occurring genes (293):
SLC6A2, GAD2, ONECUT1, INSM1, UNCX, GSX1, PAX6, PDHX, LHX5, PAX2, ZIC1, CACNA1A, NEUROD1, NXPH1, POU4F2, LGALSL, LPAR1, GATA4, BARHL2, GBX2, NCOA3, PITX2, HMX1, LHFPL3, ESRRG,
SOX1, ASCL1, FOXA2, DLGAP2, CHD6, ONECUT2, PAX1, LMX1B, SIM1, RFX4, HAND1, NR4A2, TFAP2A, SOX11, LHX2, NR5A2, DBX1, IRX4, PAX7, FOXC2, TLX1, CADPS2, OLIG3, OTX2, CRMP1,
POU4F1, FOXD3, DMRTA2, ZIC4, IRX1, PCDH8, TFAP2C, SATB2, NR5A1, OSER1, OTP, WT1, EN2, SALL3, NR2F2, FOXG1, SIX6, PROX1, LHX1, FEZF2, PAX3, LMX1A, PRDM13, SOX14, TLX3,
PAX9, FOXA1, RBFOX1, POU4F3, ALX4, TBX15, TINAGL1, CELF4, EN1, VAX1, GABRB3, SALL1, FOXB1, OLIG2, EBF3, ISL1, SOX17, SIM2, POU3F3, C1QL2, CDH4, PAX5, GATA3, TBX2, FOXQ1,
NEFM, BARHL1, FEV, LHX4, LHX3, HIC1, GSC, KLF4, EGR2, KLRG1, HOXD11, TBX3, BDNF, SOX2, GRIA2, AJAP1, SHANK2, POU3F1, CACNA1E, LHX9, BHLHE23, DPP6, EPHB1, BARX1, MAFB,
SHOX2, SHH, TBX1, PTP4A3, NFIB, NPTX2, EOMES, EBF1, ADRA2A, BMP7, NR2E1, NEUROG3, ASIC2, LBX1, NGF, KCNMA1, SIX2, PLPPR3, PCSK2, TAL1, MNX1, PHOX2B, HS3ST2, RYR2, MECOM,
NEUROG2, VSIG2, NMNAT2, HOXD10, GRIK3, HMX2, CDK5R2, NPPC, EMX2, PDGFRA, TAC1, EVX1, TRHDE, NEUROG1, FOXE1, PDE10A, TBXT, HOXD9, PXDN, GSX2, GRID1, GDNF, ERBB4, TWIST2, HHAT,
TBR1, MSX1, TRPM2, TFAP2B, GFI1, PRRX1, GAD1, CASZ1, PRDM16, SIX1, FOXF1, EFNA2, CDH19, MOCOS, AURKB, SOX9, NRN1, PITX1, OSR2, IGFBP5, HLX, CDX2, ADCYAP1, NOL4, GHSR,
ANK1, CBLN1, CACNA2D3, DRGX, EBF2, PRDM6, DMRT1, TBX5, EGR4, TMEM163, CAMTA1, BHLHE40, TWIST1, FOXF2, MSX2, PRKRA, HOXD1, RUNX1T1, TCERG1L, MYOD1, UNC5D, HAND2, SLC32A1, IHH, CUX2,
HMX3, CADM1, NELL1, SCRT1, NPAS2, ECEL1, ATF3, POU3F2, GALNTL6, SKOR1, KCNB1, LHX8, ATOH1, ESR1, SPAG6, CLIC6, KCNH7, CDH22, DLX1, SEMA6D, OTX1, HOXB13, FZD9, BCL11B, SP8,
SLC18A3, RXRG, NFIX, FOXC1, HOXC4, DLX2, NBEA, BCL11A, TBX4, SORCS3, LHX6, GABRA5, SLC17A6, CAMK2B, DLK1, FGF14, GPR158, MEIS2, LOXL2, HES5, CHAT, HOXD12, MRTFA, SLC12A5, NR4A3,
ISL2, NEUROD2, PSMA7, LEF1, GATA2, NTN1, NR2F1, ZIC2, VSTM2B, ONECUT3, SLC26A4, SMOC2, DMRT3, CACNA1B, KIAA1217, CXCL12, GRB10, HNF1B
